# ZNF773 (zinc finger protein 773)

Organism: Homo sapiens
Source: ChEA3 tissue library, circulatory
Content: genes co-expressed with the factor in samples of this tissue

Co-expressed genes (300):
GSTO2, PXYLP1, NAALADL2, GDAP2, CEP43, DENND2C, ZBTB8B, ZNF333, AC000367.1, RP5-1198O20.5, PGBD4, RP11-762H8.2, HYKK, GIPR, TRIM72, CYP3A5, SEPTIN14, TOGARAM2, ZNF674, SPATA17, ILDR2, CA5A, RP11-10O17.1, ZNF268, ANKS4B,
C12orf60, SRGAP1, CFAP68, NUBPL, C3orf70, GPLD1, ST8SIA1, PHACTR3, RSKR, ALG14, MEFV, CDKL1, PPM1K, ZNF284, ZNF568, GANC, FBXL17, RP11-111M22.2, ANKRD42, WDR31, GPM6B, DTD2, PCDHGB8P, KCNJ14, A1BG,
RP11-286N22.8, TMEM68, DR1, CRPPA, ZNF540, ZNF662, ABHD18, GPR157, AC002429.5, LGI1, LPIN3, RP11-231P20.2, EML6, GCNT3, ZNF121, CHST5, MYO15A, PCDHB1, AKAP10, PLA2G4D, CA13, VDAC1P8, TSPAN19, BCDIN3D, PER2,
PATJ, CEPT1, ANKS1B, LRRC19, CYP1A2, CCDC158, GAN, ONECUT3, ECT2L, TMEM33, MTR, UQCRHL, ERBB3, LUZP2, NOVA1, PCDHGA8, ADGRD2, C1orf167, ZNF527, ZNF234, ZNF419, PIAS2, NABP1, SLC30A4, CHDH,
EFCAB11, ZNF432, PCNX2, NPFFR1, TCEANC, ACSF3, TMEM41B, RP11-484L7.1, DCLRE1C, DCAF4L1, ZNF385C, TFAP4, SLC25A45, DNAL1, FAM186A, PCDHGA1, SLC24A2, ANK3, KCNG4, RYR3, ARHGEF26, ARID5B, ZNF462, SLC30A7, HOMER2,
CCT6B, AC007040.11, SLC35F1, NCMAP, CNEP1R1, MTHFD2P1, RP11-687F6.4, TTC39C, CNR2, PLEKHS1, RIC8B, GRIK2, NUGGC, PTGES3L, STRN3, CAMK2B, ZNF99, TTYH1, THRB, FBXO48, NCAM1, ZNF835, ACVR2B, CCR4, MACC1,
MARVELD3, FAR2P1, ZNF665, PTGIR, BCL11A, CCDC170, LYPD5, DUSP19, SEC14L6, CARMIL1, SDK2, LRRC74B, TRAPPC2, TTC22, FFAR2, IBA57, SLC16A4, KLHDC1, MGA, KLRK1, CNDP1, ZNF396, C6orf132, KLHL35, IQCN,
RP11-629F19.1, CFAP251, AC010287.1, NOCT, ZNF826P, MARCHF6, HS3ST3B1, PSD4, MDM4, KB-1980E6.2, ETFBKMT, SRARP, TSLIG3C, NADK2, SLC36A2, GOLM2, MOGAT3, PAN3, ARHGAP44, RIC3, LDLRAD1, CHST12, XRRA1, MEIS1, FAM76A,
HNF4A, PPIL6, ZFAND4, RP11-113I24.1, AP003068.18, ZNF493, RO60, HSPBAP1, RP11-15G8.1, BCORP1, NPAS3, OPRD1, SENP7, PHACTR1, CTD-2521M24.4, AMER3, PLA2G2D, RP11-617J18.1, CCNB3P1, AC013474.4, IZUMO1, SULT1A1, RNASEH2B, MYO18A, RP11-503N18.5,
CTD-2369P2.10, ZBP1, AICDA, PDZD7, ARIH1, POTEI, TTC39B, NCOA1, SLC30A6, ME2, LEAP2, SCYL3, ZNF566, UBTFL11, SLC3A1, ABHD1, PIK3C3, MIMS1, ADH6, KLHL28, NT5DC3, ZNF660, ZNF114, ZNF891, RAD52,
GDNF, OR51E2, TMC4, AC006509.7, EPS15, PTPDC1, VWA5B1, TLR10, OR9Q1, SYT12, PYGO1, ARID3A, DCD, ZNF395, RNF157, AKAP5, CTC-479C5.12, AMY2B, SPX, ADD2, C10orf67, DOP1B, SLITRK2, RP13-93L13.2, MAP3K13,
MYO3B, MCF2L2, EIF4E, TCF24, SCAND3, ZCCHC8, BCL2L14, SOX11, STK31, DDX25, SENP5, OR7E162P, APOOL, PDGFA, RUFY2, FZD5, WDR36, EEF1A1P31, BICDL2, CPEB1, UBTFL9, RP1-296G17.3, ARX, CAB39, BACH2
